# H290

Organism: Homo sapiens
Source: Harmonizome dataset COSMIC Cell Line Gene CNV Profiles
Set type: cell line
Association: gene-cell line associations by copy number variation of gene across cell lines
Measurement: copy number variation by microarray

cell line derived from -666 (Catalogue of Somatic Mutations In Cancer)

High copy number (7):
- CRKL (CRK like proto-oncogene, adaptor protein)
- P2RX6 (purinergic receptor P2X 6)
- LZTR1 (leucine zipper like post translational regulator 1)
- LRRC74BNL (LRRC74B N-terminal like)
- AIFM3 (AIF family member 3)
- THAP7 (THAP domain containing 7)
- THAP7-AS1 (THAP7 antisense RNA 1)

Low copy number (26):
- PLBD1 (phospholipase B domain containing 1)
- GUCY2C (guanylate cyclase 2C)
- NEK10 (NIMA related kinase 10)
- LRRC3B (leucine rich repeat containing 3B)
- MIR876 (microRNA 876)
- MIR873 (microRNA 873)
- C9orf72 (C9orf72-SMCR8 complex subunit)
- IFNK (interferon kappa)
- EQTN (equatorin)
- MOB3B (MOB kinase activator 3B)
- REXO6P (RNA exonuclease 6, pseudogene)
- LRRC19 (leucine rich repeat containing 19)
- CAAP1 (caspase activity and apoptosis inhibitor 1)
- PLAA (phospholipase A2 activating protein)
- TEK (TEK receptor tyrosine kinase)
- IFT74 (intraflagellar transport 74)
- LINGO2 (leucine rich repeat and Ig domain containing 2)
- LOC100506422
- TUSC1 (tumor suppressor candidate 1)
- IZUMO3 (IZUMO family member 3)
- ELAVL2 (ELAV like RNA binding protein 2)
- IFNA2 (interferon alpha 2)
- IFNA8 (interferon alpha 8)
- IFNA1 (interferon alpha 1)
- BTNL3 (butyrophilin like 3)
- IFNE (interferon epsilon)
